Organism: Homo sapiens
Source: Gene Ontology annotations
Aspect: biological process
Evidence codes: IEA electronic annotation

Genes annotated directly (2):
- ZIC1 (Zic family zinc finger 1): involved in, IEA
- ZIC3 (Zic family zinc finger 3): involved in, IEA

Further genes annotated to more specific terms (55):
HES1, PAF1, TCF15, GNL3, NOG, FZD7, SRRT, DIS3L2, YME1L1, NANOGP8, NANOGP1, PROX1, TUT4, PHF19, CTNNB1, PIWIL2, NOTCH1, CDC73, CDH2, TET1, SKI, SOX2, NR5A2, LEO1, C0HMG9,
ZFP36L2, REST, MMP24, ESRRB, KLF4, SIX2, NANOG, BSX, ZNF358, HES5, RTF1, LINC-ROR, CTR9, SELENON, ASCL2, JAG1, LIG4, SETD6, MTF2, TBX1, IGF1, PADI4, NANOS2, METTL3, SOX9,
POU5F1, DLL1, KIT, METTL14, LIN28A

GO term: maintenance of cell number
Any process by which the numbers of cells of a particular type or in a tissue are maintained.
Identifier: GO:0098727
Parent terms: is a developmental process
Child terms with annotated genes: skeletal muscle satellite cell maintenance involved in skeletal muscle regeneration (2); stem cell population maintenance (54)
